Structure: cephalic sheath cell
Species: Caenorhabditis elegans
Database: Alliance of Genome Resources curated wild-type expression
Description: sheath cell of the cephalic sensilla.
Identifier: WBbt:0008406
Parent terms: is a neuronal sheath cell
Child terms with annotated genes: CEPshVR (10); CEPshVL (10); CEPshDR (10); CEPshDL (10)

Genes expressed here (6):
- clh-1 (CBS domain-containing protein): (Nematoda Life Stage, in situ reporter) PMID:33492228
- fshr-1 (G-protein coupled receptors family 1 profile domain-containing protein): (Nematoda Life Stage, in situ reporter) PMID:37409228
- kcc-3 (Amino acid permease;Potassium/chloride cotransporter 3): (Nematoda Life Stage, in situ reporter) PMID:26463820
- nmgp-1 (Neuronal Membrane GlycoProtein): (adult hermaphrodite Ce, in situ reporter) PMID:34816431
- pros-1 (Homeobox protein prospero homolog 1): (Nematoda Life Stage, in situ reporter) PMID:27068465
- rgba-1 (Defensin-like protein): (Nematoda Life Stage, in situ reporter) PMID:29120414

Further genes annotated to more specific terms (10):
inx-11, ptr-10, inx-3, inx-5, nhr-57, glt-1, hlh-17, inx-13, nas-11, sng-1
